GOBP_PYRIMIDINE_DEOXYRIBONUCLEOSIDE_METABOLIC_PROCESS
Homo sapiens, MSigDB 2026.2.Hs, GO biological process

pyrimidine deoxyribonucleoside metabolic process

Exact source: GO:0046125

Members (5):
CDA, DHFR2, DTYMK, TK1, TK2
